GO term: glycerophosphocholine phosphodiesterase activity
Species: Bos taurus
Database: Gene Ontology annotations
Description: Catalysis of the reaction: H2O + L-1-glycero-3-phosphocholine = glycerol-3-phosphate + choline.
Identifier: GO:0047389
Parent terms: is a phosphoric diester hydrolase activity
Aspect: molecular function
Evidence codes: IEA electronic annotation

Genes annotated directly (1):
- GPCPD1 (glycerophosphocholine phosphodiesterase 1): enables, IEA
